# infantile cerebral and cerebellar atrophy with postnatal progressive microcephaly

Organism: Caenorhabditis elegans
Source: Alliance of Genome Resources disease annotations
Evidence codes: IEA electronic annotation

A brain disease characterized by cerebral and cerebellar atrophy, postnatal progressive microcephaly and intellectual disability that has material basis in homozygous or compound heterozygous mutation in MED17 on 11q21.

Associated genes (1):
- mdt-17 (Mediator of RNA polymerase II transcription subunit 17): implicated via orthology, IEA based on MED17 (Hsa)

Identifier: DOID:0111262
Synonyms: MED17-RELATED CONDITION; postnatal progressive microcephaly, seizures, and brain atrophy; postnatal progressive microcephaly with seizures and brain atrophy
Parent terms: is a autosomal recessive disease; is a microcephaly; is a visual epilepsy; is a Atrophy; is a brain disease
